Disease: mitochondrial DNA depletion syndrome 12a
Species: Rattus norvegicus
Database: Rat Genome Database disease ontology annotations
Description: A mitochondrial DNA depletion syndrome that is characterized by severe hypotonia due to mitochondrial dysfunction apparent at birth and has material basis in autosomal dominant inheritance of heterozygous mutation in the solute carrier family 25 member 4 gene on chromosome 4q35.
Identifier: DOID:0080130
Synonyms: autosomal dominant mitochondrial DNA depletion syndrome-12A; mitochondrial DNA depletion syndrome 12 (cardiomyopathic type); mitochondrial DNA depletion syndrome 12A (cardiomyopathic type) AD; mitochondrial DNA depletion syndrome 12A (cardiomyopathic type), autosomal dominant; MTDPS12A
Parent terms: is a cardiomyopathy; is a autosomal dominant disease; is a mitochondrial DNA depletion syndrome; is a mitochondrial myopathy
Evidence codes: ISO sequence orthology

Genes annotated directly (1):
- Slc25a4 (solute carrier family 25 member 4): ISO from OMIM; ISO from ClinVar PMID:25741868
